Cell type: Fibroblast, Liver, Hepatocellular Cancer
Species: Homo sapiens
Database: CellMarker 2.0
Cell Ontology: CL:0000057
Papers: Topological analysis of hepatocellular carcinoma tumour microenvironment based on imaging mass cytometry reveals cellular neighbourhood regulated reversely by macrophages with different ontogeny. Gut 2021 (PMID 34253573)
Tissue: Liver
Condition: Hepatocellular Cancer

Marker genes (1):
- αSMA: experiment (PMID 34253573)
